# mitotic spindle microtubule

Organism: Candida tropicalis MYA-3404
Source: Gene Ontology annotations
Aspect: cellular component
Evidence codes: IEA electronic annotation

Any microtubule that is part of a mitotic spindle; anchored at one spindle pole.

Genes annotated directly (1):
- KIP1 (Kip1p): located in, IEA

Identifier: GO:1990498
Parent terms: is a spindle microtubule; part of mitotic spindle
